GO term: regulation of translational elongation
Species: Rattus norvegicus
Database: Gene Ontology annotations
Description: Any process that modulates the frequency, rate, extent or accuracy of translational elongation.
Identifier: GO:0006448
Parent terms: is a regulation of translation
Regulates: regulates translational elongation
Child terms with annotated genes: negative regulation of translational elongation (6); positive regulation of translational elongation (7); regulation of cytoplasmic translational elongation (3); regulation of selenocysteine incorporation (2); regulation of translational frameshifting (2)
Aspect: biological process
Evidence codes: IEA electronic annotation; ISO sequence orthology; ISS sequence or structural similarity

Genes annotated directly (2):
- Alkbh1 (alkB homolog 1, histone H2A dioxygenase): involved in, IEA; ISO
- Mettl18 (methyltransferase 18, RPL3 N3(tau)-histidine): involved in, ISS; ISO

Further genes annotated to more specific terms (14):
Rack1 Secisbp2 Rpl12 Cpeb2 LOC102555453 Aars1 Shfl Cpeb3 Smyd5 Srp9 Eif4a3 Usp16 LOC120095270 Eif5a2
